Organism: Schizosaccharomyces pombe
Source: PomBase single-locus phenotype annotations

Genes whose perturbation gives this phenotype (6):
- txc1 (poteasome interacting protein Txc1): txc1delta (deletion, cell growth assay) PMID:21091378
- yop1 (ER membrane protein DP1/Yop1): yop1delta (deletion, cell growth assay) PMID:37553386
- scs2 (VAP family protein): scs2delta (deletion, cell growth assay) PMID:37553386
- txl1 (thioredoxin-1-like protein Txl1): txl1delta (deletion, cell growth assay) PMID:21091378
- san1 (RING finger protein): san1delta (deletion, cell growth assay) PMID:21324894
- hva22 (ER membrane organization protein, HVA22/TB2/DP1 family protein): rop1delta133-147 (partial_amino_acid_deletion, Not assayed or wild type, cell growth assay) PMID:37553386; rop1-W138A,V141A (amino_acid_mutation, Not assayed or wild type, cell growth assay) PMID:37553386; rop1delta147-166 (partial_amino_acid_deletion, Not assayed or wild type, cell growth assay) PMID:37553386

Phenotype: normal growth on dithiothreitol
A phenotype in which vegetative cell population growth is normal (i.e. indistinguishable from wild type) in a medium containing dithiothreitol.
Identifier: FYPO:0001030
Synonyms: normal cell population growth in presence of dithiothreitol; normal cell population growth on 1,4-dithiothreitol; normal cell population growth on dithiothreitol; normal cell population growth on DTT; normal vegetative cell population growth on dithiothreitol
Parent terms: is a normal vegetative cell population growth
